Organism: Homo sapiens
Source: Rat Genome Database disease ontology annotations
Evidence codes: EXP inferred from experiment; IAGP association of genotype and phenotype; ISO sequence orthology

Genes annotated directly (217):
- MIR186: EXP from CTD PMID:34291859
- S100A4: EXP from CTD PMID:15048980
- MIR200B (microRNA 200b): EXP from CTD PMID:19839049
- SNAI2: EXP from CTD PMID:22580338
- NME1: EXP from CTD PMID:15048980
- ZFP36: EXP from CTD PMID:25556371
- TXN: EXP from CTD PMID:15048980
- ZEB1: EXP from CTD PMID:21954225
- TLR4: EXP from CTD PMID:21473897
- CTSD: EXP from CTD PMID:15048980
- ANGPTL4: EXP from CTD PMID:17130448
- NEK2: EXP from CTD PMID:28509438
- TNF: EXP from CTD PMID:22199285
- EGF: EXP from CTD PMID:15802018
- FAM66C: EXP from CTD PMID:34418280
- LINC00115: EXP from CTD PMID:34643030
- BRMS1: EXP from CTD PMID:27501413
- ITGB1: EXP from CTD PMID:21224397
- MT2A: EXP from CTD PMID:21187089
- HULC: EXP from CTD PMID:26317792
- SLC39A10 (solute carrier family 39 member 10): EXP from CTD PMID:17359283
- NRG1: EXP from CTD PMID:19617202
- MIR21: EXP from CTD PMID:26101800
- SET: EXP from CTD PMID:24555657
- HOXB3: EXP from CTD PMID:34652879
- AHR: EXP from CTD PMID:25826687
- ARF1: EXP from CTD PMID:27517156
- PAX6: EXP from CTD PMID:26213588
- PTEN: EXP from CTD PMID:21994956
- MMP14: EXP from CTD PMID:24014025
- MTDH: EXP from CTD PMID:29315995
- S1PR2: EXP from CTD PMID:26518876
- TMEM139: EXP from CTD PMID:26213588
- ELP1: EXP from CTD PMID:27811057
- FOXP1: EXP from CTD PMID:25485836
- SLC6A12: EXP from CTD PMID:26213588
- CD82: EXP from CTD PMID:20075392
- ACTB: EXP from CTD PMID:15654357
- ITPK1: EXP from CTD PMID:26213588
- H19: EXP from CTD PMID:28544374
- FGFR4: IAGP from ClinVar PMID:25741868
- MYH9: EXP from CTD PMID:28650484
- ZBTB16: EXP from CTD PMID:26213588
- MIR940: EXP from CTD PMID:28423620
- HMGCS2: EXP from CTD PMID:27816970
- CXCL12: EXP from CTD PMID:19700239
- MIR217: EXP from CTD PMID:25538231
- ZFR: EXP from CTD PMID:34323000
- ZEB2: EXP from CTD PMID:21954225
- MIR155: EXP from CTD PMID:28315615
- RHOA: EXP from CTD PMID:19896475
- MIR191: EXP from CTD PMID:29277653
- TIMP1: EXP from CTD PMID:1318976
- CTNNB1: EXP from CTD PMID:23707762
- PAK1: EXP from CTD PMID:35066776
- SOX9: EXP from CTD PMID:32682831
- ACO1: EXP from CTD PMID:20390345
- AHNAK: EXP from CTD PMID:20388789
- MIR607: EXP from CTD PMID:34643030
- UBQLN1: EXP from CTD PMID:24747970
- RASAL2: EXP from CTD PMID:34826200
- SACK1A: EXP from CTD PMID:34931434
- ITGA5: EXP from CTD PMID:21224397
- ZMIZ1-AS1: EXP from CTD PMID:34508303
- RNF207: EXP from CTD PMID:26213588
- KDM1A: EXP from CTD PMID:22493729
- EPOR: EXP from CTD PMID:16699298
- MIR200C (microRNA 200c): EXP from CTD PMID:19839049
- CTSB: EXP from CTD PMID:19700239
- AMOTL1: EXP from CTD PMID:34480788
- CXCR4: EXP from CTD PMID:25753200
- ELP3: EXP from CTD PMID:27811057
- PLAUR: EXP from CTD PMID:22261521
- MAPK3 (mitogen-activated protein kinase 3): EXP from CTD PMID:22580338
- CCL5: EXP from CTD PMID:18985009
- ENO1: EXP from CTD PMID:15654357
- PIP5K1A: EXP from CTD PMID:34755307
- IGF1 (insulin like growth factor 1): EXP from CTD PMID:18398872
- BSG: EXP from CTD PMID:21165561
- RPL3L: EXP from CTD PMID:26213588
- GLYCAM1: EXP from CTD PMID:26213588
- AOC4P: EXP from CTD PMID:32325081
- MMP9: EXP from CTD PMID:19617202
- CHRNA7: EXP from CTD PMID:18844224
- PAGE4: EXP from CTD PMID:26213588
- ID4: EXP from CTD PMID:14633621
- MIR215: EXP from CTD PMID:28887306
- PTK2: EXP from CTD PMID:12811834
- CSTB: EXP from CTD PMID:19747051
- MIR874: EXP from CTD PMID:30004169
- CTBP2: EXP from CTD PMID:28414304
- DNMT1: EXP from CTD PMID:28544374
- RAB27A: EXP from CTD PMID:34291859
- PKM: EXP from CTD PMID:15048980
- MET: EXP from CTD PMID:15654357
- MMP2: EXP from CTD PMID:18398872
- AMBP: EXP from CTD PMID:14644129
- PLAU (plasminogen activator, urokinase): EXP from CTD PMID:14644129
- NCAM1: EXP from CTD PMID:19700239
- ZNF367: EXP from CTD PMID:34351699
- IL6 (interleukin 6): EXP from CTD PMID:26101800
- HRAS: EXP from CTD PMID:23877152
- ANXA1 (annexin A1): EXP from CTD PMID:15654357
- ALOX5: EXP from CTD PMID:20061081
- ANXA2: EXP from CTD PMID:15654357
- CCL3: EXP from CTD PMID:36346222
- CALR: EXP from CTD PMID:15048980
- DLX4: EXP from CTD PMID:26213588
- ADAMTS1: EXP from CTD PMID:23289900
- STAT3: EXP from CTD PMID:26101800
- MMP3: EXP from CTD PMID:20188714
- S100A11: EXP from CTD PMID:20388789
- TP53BP2 (tumor protein p53 binding protein 2): EXP from CTD PMID:28650484
- RECK: EXP from CTD PMID:20127710
- SEPTIN9: EXP from CTD PMID:20388789
- KRT7: EXP from CTD PMID:19921857
- CSE1L: EXP from CTD PMID:34022224
- SP1: EXP from CTD PMID:26317792
- PRDX2: EXP from CTD PMID:23911960
- PDCD4: EXP from CTD PMID:23272133
- NOTCH2: EXP from CTD PMID:30670679
- GAB2: EXP from CTD PMID:21996746
- VIM: EXP from CTD PMID:27811057
- RBM38: EXP from CTD PMID:34453780
- EDNRB: EXP from CTD PMID:26213588
- SORL1 (sortilin related receptor 1): EXP from CTD PMID:26213588
- ALDOA: EXP from CTD PMID:15654357
- TLN1 (talin 1): EXP from CTD PMID:21291860
- EGFR (epidermal growth factor receptor): EXP from CTD PMID:18844224
- TRIM47: EXP from CTD PMID:31981573
- MT3: EXP from CTD PMID:23794209
- TIMP3: EXP from CTD PMID:23109338
- MIR497: EXP from CTD PMID:35066776
- MALAT1: EXP from CTD PMID:25538231
- MIR141: EXP from CTD PMID:27616325
- FTL: EXP from CTD PMID:20390345
- INS: EXP from CTD PMID:24587105
- MYD88: EXP from CTD PMID:21473897
- HIF1A: EXP from CTD PMID:12811834
- NUAK1: EXP from CTD PMID:26213588
- DMD: EXP from CTD PMID:24793134
- GREP1: EXP from CTD PMID:34652879
- CTSS: EXP from CTD PMID:19700239
- EPO: EXP from CTD PMID:16699298
- EPAS1 (endothelial PAS domain protein 1): EXP from CTD PMID:26735578
- AKR1B10: EXP from CTD PMID:25686905
- RPSA: EXP from CTD PMID:15048980
- IREB2: EXP from CTD PMID:20390345
- SMPD1 (sphingomyelin phosphodiesterase 1): EXP from CTD PMID:24951586
- ALKBH8: EXP from CTD PMID:27811057
- ZFAS1: EXP from CTD PMID:35072892
- MIR346: EXP from CTD PMID:27501413
- ANGPT1: ISO PMID:15459484
- HPSE: EXP from CTD PMID:22240343
- KCND2: EXP from CTD PMID:34418280
- RPS6KA3: EXP from CTD PMID:21488662
- MIR708: EXP from CTD PMID:34652879
- KRT19: EXP from CTD PMID:15048980
- SUMO1: EXP from CTD PMID:15048980
- CYP2E1: EXP from CTD PMID:26213588
- MIR532: EXP from CTD PMID:30639441
- CFL1: EXP from CTD PMID:15048980
- DEK: EXP from CTD PMID:21291860
- IL1B: EXP from CTD PMID:27567548
- EN1 (engrailed homeobox 1): EXP from CTD PMID:26213588
- CDKN2A: EXP from CTD PMID:24495407
- MAPK1: EXP from CTD PMID:22580338
- YAP1: EXP from CTD PMID:34351699
- FN1: EXP from CTD PMID:24014025
- CDH1: EXP from CTD PMID:19839049
- XRCC3: EXP from CTD PMID:21283680
- LDHB: EXP from CTD PMID:15048980
- LOXL2: EXP from CTD PMID:24014025
- HMGA2: EXP from CTD PMID:28830677
- SRC: EXP from CTD PMID:18844224
- CHI3L1: EXP from CTD PMID:21029458
- AXL: EXP from CTD PMID:26206560
- TGFB1: EXP from CTD PMID:23992306
- SOD2: EXP from CTD PMID:10853026
- RAB27B: EXP from CTD PMID:34291859
- PPP1R12B: EXP from CTD PMID:28650484
- NFE2L2 (NFE2 like bZIP transcription factor 2): EXP from CTD PMID:32682831
- TWIST1: EXP from CTD PMID:22155737
- EIF4E: EXP from CTD PMID:20388789
- XPC: EXP from CTD PMID:27777383
- EPS8: EXP from CTD PMID:19799886
- FTH1: EXP from CTD PMID:20390345
- HOXB13: EXP from CTD PMID:26213588
- MIR543: EXP from CTD PMID:30710498
- TKT: EXP from CTD PMID:15654357
- LIN28A: EXP from CTD PMID:26910839
- CDH2: EXP from CTD PMID:27811057
- CTU1: EXP from CTD PMID:27811057
- PVT1: EXP from CTD PMID:35213076
- HMOX1: EXP from CTD PMID:24211270
- CAT: EXP from CTD PMID:21749277
- MIR1271: EXP from CTD PMID:29315995
- EEF2: EXP from CTD PMID:21554491
- CCL2: EXP from CTD PMID:25199511
- HDAC3: EXP from CTD PMID:34973135
- RELA: EXP from CTD PMID:19896475
- TF: EXP from CTD PMID:20390345
- SOX11: EXP from CTD PMID:26213588
- TRPM7: EXP from CTD PMID:30710498
- CALU: EXP from CTD PMID:15048980
- BCAR1: EXP from CTD PMID:21291860
- ESR1 (estrogen receptor 1): EXP from CTD PMID:26990689
- HGF (hepatocyte growth factor): EXP from CTD PMID:15654357
- MYLK: EXP from CTD PMID:10232591
- IL1RN: EXP from CTD PMID:27567548
- CTU2: EXP from CTD PMID:27811057
- CXCL8 (C-X-C motif chemokine ligand 8): EXP from CTD PMID:32512068
- SNAI1 (snail family transcriptional repressor 1): EXP from CTD PMID:22580338
- MMP1: EXP from CTD PMID:22580338
- LEF1: EXP from CTD PMID:27811057
- TGIF1: EXP from CTD PMID:25791921
- TBX15 (T-box transcription factor 15): EXP from CTD PMID:26213588

Disease: Neoplasm Invasiveness
Ability of neoplasms to infiltrate and actively destroy surrounding tissue.
Identifier: DOID:9004575
Synonyms: CANCER PROGRESSION; CANCER PROGRESSION AND TUMOR CELL MOTILITY; Neoplasm Invasion; TUMOR CELL MOTILITY
Parent terms: is a Neoplastic Processes
